Sideroblastic anemia
Homo sapiens, DisGeNET, curated associations

UMLS: C0002896
Class: Disease or Syndrome

Associated genes (9):
- HSPA9 (heat shock protein family A (Hsp70) member 9): score 0.60; CTD, GENOMICS_ENGLAND; 1 papers
- ALAS2 (5'-aminolevulinate synthase 2): score 0.50; CTD; 2 papers
- ABCB7 (ATP binding cassette subfamily B member 7): score 0.43; CTD; 2 papers
- TRNT1 (tRNA nucleotidyl transferase 1): score 0.43; GENOMICS_ENGLAND; 0 papers
- GLRX5 (glutaredoxin 5): score 0.34; CTD; 1 papers
- SLC25A38 (solute carrier family 25 member 38): score 0.34; CTD; 1 papers
- SOD2 (superoxide dismutase 2): score 0.31; CTD; 2 papers
- NDUFB11 (NADH:ubiquinone oxidoreductase subunit B11): score 0.31; GENOMICS_ENGLAND; 0 papers
- GDF15 (growth differentiation factor 15): score 0.30; CTD; 1 papers
